Coronavirus Infections
Homo sapiens, DisGeNET, all sources

UMLS: C0206750
Class: Disease or Syndrome

Score 0.1 to 0.3 (3):
CXCL1, CXCL2, SFTPD

Score below 0.1, mostly text-mined (30):
SARS1, SARS2, MBL2, TMPRSS2, CDSN, CISH, CRP, ACE, DPP4, EGFR, ERN1, HLA-B, IFN1@, IFNG, IL18, MCL1, MX1, MAPK3, CCL2, TYRP1, VTN, XPC, TBPL1, MASP2, SEC23IP,
MBL3P, AICDA, ACE2, IFNL3, MIR30A
